Organism: Homo sapiens
Source: Harmonizome dataset GeneSigDB Published Gene Signatures
Set type: PubMedID
Association: gene-PubMedID associations by PubMedID of publication reporting gene signature
Measurement: association by data aggregation

Genes (22):
COG5 RINT1 DLD HBP1 SLC26A4 NRCAM BCAP29 LAMB1 PUS7 CDHR3 NAMPT LAMB4 ATXN7L1 SLC26A3 SYPL1 NAMPTP1 GPR22 PIK3CG SRPK2 DUS4L CBLL1 PRKAR2B

Set: 15940248-Table1
Study: PMID:15940248
Link: http://genesigdb.org/genesigdb/signaturedetail.jsp?signatureId=15940248-Table1
